Relations of Homo sapiens MSX2 in curated interaction databases, through Pathway Commons

MSX2 interacts with ACLY (BioGRID) [PMID 35356984]; ALDOA (BioGRID) [PMID 35356984]; ANKRD40 (IntAct/BioGRID) [PMID 28514442, 33961781]; ANXA2 (BioGRID) [PMID 35356984]; ARHGDIA (BioGRID) [PMID 35356984]; ASNS (BioGRID) [PMID 35356984]; ATF2 (BIND) [PMID 15546613]; ATP1A1 (BioGRID) [PMID 35356984]; ATP5F1B (BioGRID) [PMID 35356984]; ATXN1 (IntAct/BioGRID) [PMID 23275563]; BASP1 (BioGRID) [PMID 35356984]; CBS (BioGRID) [PMID 35356984]; CCDC102B (IntAct/BioGRID) [PMID 32296183]; CCDC47 (BioGRID) [PMID 35356984]; CD44 (BioGRID) [PMID 35356984]; CDC6 (BIND) [PMID 16109380]; CEBPA (BioGRID/HPRD) [PMID 12925529]; CFAP44 (BioGRID) [PMID 35356984]; CHORDC1 (BioGRID) [PMID 35356984]; CKB (BioGRID) [PMID 35356984]; CLIC3 (IntAct/BioGRID) [PMID 32296183]; CLIP2 (BioGRID) [PMID 35356984]; CNBP (BioGRID) [PMID 35356984]; CSNK2A1 (BIND) [PMID 15893730]; CSNK2B (BIND) [PMID 15893730].
MSX2 interacts with CSRP1 (BioGRID) [PMID 35356984]; CTDP1 (BIND) [PMID 15893730]; DCN (BioGRID) [PMID 35356984]; DDX21 (BioGRID) [PMID 35356984]; DDX39A (BioGRID) [PMID 32393512]; DENR (BioGRID) [PMID 35356984]; DHX9 (BioGRID) [PMID 35356984]; DLX2 (BioGRID/HPRD) [PMID 9111364]; DLX5 (BioGRID/HPRD) [PMID 9111364]; DMWD (IntAct) [PMID 32814053]; DNAJC1 (BioGRID) [PMID 35356984]; DR1 (BIND) [PMID 15893730]; DRAP1 (BIND) [PMID 15893730]; DSP (BioGRID) [PMID 35356984]; DTD1 (BioGRID) [PMID 35356984]; DYNC1I2 (BioGRID) [PMID 35356984]; E2F1 (BIND) [PMID 15706352]; E2F2 (BIND) [PMID 15706352]; E2F3 (BIND) [PMID 15706352]; E2F4 (BIND) [PMID 11799067, 15525513, 15706352, 15782160]; EEF1G (BioGRID) [PMID 35356984]; EIF3J (BioGRID) [PMID 35356984]; EIF4G1 (BioGRID) [PMID 35356984]; EIF5A (BioGRID) [PMID 35356984]; EPHB6 (IntAct/BioGRID) [PMID 32296183].
MSX2 interacts with ERCC3 (BIND) [PMID 15893730]; ESR1 (BioGRID) [PMID 33731348]; FAM98A (BioGRID) [PMID 35356984]; FAU (BioGRID) [PMID 35356984]; FBXW2 (BioGRID) [PMID 31548378]; FKBP1A (BioGRID) [PMID 35356984]; FKBP3 (BioGRID) [PMID 35356984]; FOXH1 (IntAct/BioGRID) [PMID 32296183]; FOXM1 (BIND) [PMID 15654331]; GATA2 (IntAct/BioGRID) [PMID 32296183]; GOLGA4 (BioGRID) [PMID 35356984]; GOLGB1 (BioGRID) [PMID 35356984]; GRN (BioGRID) [PMID 35356984]; GSTM3 (BioGRID) [PMID 35356984]; GTF2F1 (BIND/BioGRID/HPRD) [PMID 9265625, 15893730]; GTF2F2 (BioGRID/HPRD) [PMID 9265625]; H1-10 (BioGRID) [PMID 35356984]; H1-4 (BioGRID) [PMID 35356984]; H1-5 (BioGRID) [PMID 35356984]; H2BC5 (BioGRID) [PMID 35356984]; HARS1 (BioGRID) [PMID 35356984]; HBS1L (IntAct/BioGRID) [PMID 26186194, 28514442, 33961781]; HMGA1 (BioGRID) [PMID 35356984]; HMGB1 (BioGRID) [PMID 35356984]; HMGN1 (BioGRID) [PMID 35356984].
MSX2 interacts with HMGN3 (BioGRID) [PMID 35356984]; HNRNPA1 (BioGRID) [PMID 35356984]; HNRNPC (BioGRID) [PMID 35356984]; HNRNPK (BioGRID) [PMID 35356984]; HOXC9 (IntAct/BioGRID) [PMID 32296183]; HSD17B4 (BioGRID) [PMID 35356984]; HSP90AB1 (BioGRID) [PMID 35356984]; HSP90B1 (BioGRID) [PMID 35356984]; HSPA1A (BioGRID) [PMID 35356984]; HSPA1B (BioGRID) [PMID 35356984]; HSPA7 (BioGRID) [PMID 35356984]; HSPE1 (BioGRID) [PMID 35356984]; HTT (IntAct) [PMID 32814053]; IARS1 (BioGRID) [PMID 35356984]; JUN (BIND) [PMID 15546613]; KDM5A (BIND) [PMID 15949438]; LDHA (BioGRID) [PMID 35356984]; LDHB (BioGRID) [PMID 35356984]; LENG8 (IntAct/BioGRID) [PMID 32296183]; LRRC59 (BioGRID) [PMID 35356984]; MAGED1 (HPRD) [PMID 11959851]; MANF (BioGRID) [PMID 35356984]; MAP2 (BioGRID) [PMID 35356984]; MAPK1 (IntAct/BioGRID) [PMID 32296183]; MAPK1IP1L (IntAct/BioGRID) [PMID 32296183].
MSX2 interacts with MARCKS (BioGRID) [PMID 35356984]; MCM5 (BIND) [PMID 16109380]; MDH1 (BioGRID) [PMID 35356984]; MED23 (BIND) [PMID 15893730]; MGAT5B (BioGRID) [PMID 32296183]; MSX1 (BioGRID/HPRD) [PMID 9111364]; MT1X (BioGRID) [PMID 35356984]; MTPN (BioGRID) [PMID 35356984]; MYC (BIND) [PMID 15944709]; MYH6 (BioGRID) [PMID 35356984]; NACA (BioGRID) [PMID 35356984]; NAF1 (IntAct/BioGRID) [PMID 32296183]; NASP (BioGRID) [PMID 35356984]; NEDD8 (BioGRID) [PMID 35356984]; NR3C1 (IntAct/BioGRID) [PMID 20211142]; NUCKS1 (BioGRID) [PMID 35356984]; ORC1 (BIND) [PMID 16109380]; ORC2 (BIND) [PMID 16109380]; ORC4 (BIND) [PMID 16109380]; PABPC1 (BioGRID) [PMID 35356984]; PAICS (BioGRID) [PMID 35356984]; PARP1 (BioGRID) [PMID 35356984]; PATZ1 (IntAct/BioGRID) [PMID 32296183]; PGK1 (BioGRID) [PMID 35356984]; PIAS2 (BioGRID/HPRD) [PMID 9256341].
MSX2 interacts with PITX1 (IntAct/BioGRID) [PMID 32296183]; PKM (BioGRID) [PMID 35356984]; PLS3 (BioGRID) [PMID 35356984]; POLR2A (BIND) [PMID 15899964]; POLR2D (BIND) [PMID 15893730]; POLR3D (IntAct/BioGRID) [PMID 20211142]; POU1F1 (IntAct/BioGRID) [PMID 32296183]; POU2AF1 (IntAct/BioGRID) [PMID 20211142]; POU2F2 (IntAct/BioGRID) [PMID 32296183]; POU6F2 (IntAct/BioGRID) [PMID 32296183]; PPARG (IntAct/BioGRID) [PMID 20211142]; PPP2CA (BioGRID) [PMID 35356984]; PRDX1 (BioGRID) [PMID 35356984]; PREB (BioGRID) [PMID 35356984]; PRPS1 (BioGRID) [PMID 35356984]; PRR13 (IntAct/BioGRID) [PMID 32296183]; PSAT1 (BioGRID) [PMID 35356984]; PSMA7 (BioGRID) [PMID 35356984]; PSMD1 (BioGRID) [PMID 35356984]; PTBP1 (BioGRID) [PMID 35356984]; PTN (BioGRID) [PMID 35356984]; PYM1 (BioGRID) [PMID 35356984]; RB1 (BIND) [PMID 15949438]; RBL2 (BIND) [PMID 15525513, 15949438]; RBM25 (BioGRID) [PMID 35356984].
MSX2 interacts with RBPMS2 (IntAct/BioGRID) [PMID 32296183]; RHOBTB1 (BIND) [PMID 15949438]; RHOXF2 (IntAct/BioGRID) [PMID 32296183]; RIDA (BioGRID) [PMID 35356984]; RNF34 (BioGRID) [PMID 35356984]; ROR2 (IntAct/BioGRID) [PMID 32296183, 35356984]; RPL10A (BioGRID) [PMID 35356984]; RPL11 (BioGRID) [PMID 35356984]; RPL12 (BioGRID) [PMID 35356984]; RPL27 (BioGRID) [PMID 35356984]; RPL30 (BioGRID) [PMID 35356984]; RPL31 (BioGRID) [PMID 35356984]; RPL35 (BioGRID) [PMID 35356984]; RPL36 (BioGRID) [PMID 35356984]; RPL7 (BioGRID) [PMID 35356984]; RPL7A (BioGRID) [PMID 35356984]; RPS18 (BioGRID) [PMID 35356984]; RPS24 (BioGRID) [PMID 35356984]; RPS3 (BioGRID) [PMID 35356984]; RPS5 (BioGRID) [PMID 35356984]; RPS8 (BioGRID) [PMID 35356984]; RSF1 (BioGRID) [PMID 35356984]; RUNX2 (BioGRID/HPRD) [PMID 11683913]; SARS1 (BioGRID) [PMID 35356984]; SERBP1 (BioGRID) [PMID 35356984].
MSX2 interacts with SF3A1 (BioGRID) [PMID 35356984]; SMAP2 (IntAct/BioGRID) [PMID 32296183]; SMARCC1 (BioGRID) [PMID 35356984]; SNCA (BioGRID) [PMID 35356984]; SORBS1 (BioGRID) [PMID 35356984]; SOX5 (IntAct/BioGRID) [PMID 32296183]; SPEN (HPRD) [PMID 10451362]; SPRED1 (IntAct) [PMID 32814053]; SPTBN1 (BioGRID) [PMID 35356984]; SRI (BioGRID) [PMID 35356984]; STAT5A (BIND) [PMID 15735688]; STYXL2 (BioGRID) [PMID 35356984]; SUB1 (BIND) [PMID 15893730]; TAF1 (BIND) [PMID 15899964]; TAGLN (BioGRID) [PMID 35356984]; TBP (BIND) [PMID 15893730]; TCF7L2 (IntAct/BioGRID) [PMID 32296183]; TENT5D (IntAct/BioGRID) [PMID 32296183]; TIGD1 (BioGRID) [PMID 35356984]; TLE1 (IntAct/BioGRID) [PMID 20211142]; TLE2 (IntAct/BioGRID) [PMID 20211142]; TLE5 (IntAct/BioGRID) [PMID 32296183]; TLX3 (IntAct/BioGRID) [PMID 32296183]; TMA7 (BioGRID) [PMID 35356984]; TMEM263 (BioGRID) [PMID 35356984].
MSX2 interacts with TMSB15A (BioGRID) [PMID 35356984]; TMSB15B (BioGRID) [PMID 35356984]; TOLLIP (IntAct/BioGRID) [PMID 32296183]; TOP3B (BioGRID) [PMID 35748872]; TRIP13 (BioGRID) [PMID 35356984]; TSC1 (IntAct) [PMID 32814053]; TSN (BioGRID) [PMID 35356984]; TSSK3 (IntAct/BioGRID) [PMID 32296183]; TUBA1C (BioGRID) [PMID 35356984]; TUBB (BioGRID) [PMID 35356984]; VCP (BioGRID) [PMID 35356984]; VEZF1 (IntAct/BioGRID) [PMID 32296183]; VIM (BioGRID) [PMID 35356984]; VPS35 (BioGRID) [PMID 35356984]; XRCC5 (BioGRID/HPRD) [PMID 12145306, 12145310]; XRCC6 (BioGRID/HPRD) [PMID 12145306, 12145307]; YTHDF1 (IntAct/BioGRID) [PMID 32296183]; YWHAE (BioGRID) [PMID 35356984]; YWHAZ (BioGRID) [PMID 35356984]; ZBTB17 (HPRD) [PMID 9256341]; ZC3H10 (IntAct/BioGRID) [PMID 32296183]; ZDHHC2 (IntAct/BioGRID) [PMID 20211142]; ZFHX3 (IntAct/BioGRID) [PMID 32296183]; ZNF703 (IntAct/BioGRID) [PMID 26186194, 28514442, 33961781].